# BI-847325

Organism: Homo sapiens
Source: Probes & Drugs

Targets (5):
- AURKA (aurora kinase A): inhibitor; biochemical pActivity 7.6
- AURKC (aurora kinase C): inhibitor; biochemical pActivity 7.82
- LATS1 (large tumor suppressor kinase 1): inhibitor; biochemical pActivity 6.2
- MAP2K1 (mitogen-activated protein kinase kinase 1): inhibitor; biochemical pActivity 7.6
- MAP2K2 (mitogen-activated protein kinase kinase 2): inhibitor; biochemical pActivity 8.4
